# swim bladder development

Organism: Danio rerio
Source: Gene Ontology annotations
Aspect: biological process
Evidence codes: IGI genetic interaction; IMP mutant phenotype

The process whose specific outcome is the progression of the swim bladder over time, from its formation to the mature structure. The swim bladder is used by some fishes to maintain buoyancy and may function in addition as a sound producing organ, a sound receptor, and a respiratory organ.

Genes annotated directly (7):
- elovl1b (ELOVL fatty acid elongase 1b): acts upstream of or within, IGI with ZFIN:ZDB-MRPHLNO-160916-2, ZFIN:ZDB-MRPHLNO-160916-4 PMID:27078170; IGI with ZFIN:ZDB-MRPHLNO-160916-3, ZFIN:ZDB-MRPHLNO-160916-5 PMID:27078170
- fzd5 (frizzled class receptor 5): acts upstream of or within, IMP PMID:21771809
- nsfa (N-ethylmaleimide-sensitive factor a): acts upstream of or within, IMP PMID:16581508
- slc25a17 (solute carrier family 25 member 17): acts upstream of or within, IMP PMID:31187491
- smo (smoothened, frizzled class receptor): acts upstream of or within, IMP PMID:21479192
- wif1 (wnt inhibitory factor 1): acts upstream of or within, IMP PMID:22008465
- wnt2 (wingless-type MMTV integration site family member 2): acts upstream of or within, IGI with ZFIN:ZDB-GENO-100709-5, ZFIN:ZDB-MRPHLNO-110916-6 PMID:21771809; IGI with ZFIN:ZDB-GENO-110916-2, ZFIN:ZDB-MRPHLNO-110916-6 PMID:21771809; IMP PMID:21771809

Shown not to apply (1):
- tbx5a (T-box transcription factor 5a): acts upstream of or within, IGI with ZFIN:ZDB-MRPHLNO-060328-3, ZFIN:ZDB-MRPHLNO-130123-3 PMID:30352852; IMP PMID:30352852

Further genes annotated to more specific terms (8):
- slc12a2 (solute carrier family 12 member 2)
- wnt7bb (wingless-type MMTV integration site family, member 7Bb)
- chd7 (chromodomain helicase DNA binding protein 7)
- shha (sonic hedgehog signaling molecule a)
- arnt2 (aryl hydrocarbon receptor nuclear translocator 2)
- atoh8 (atonal bHLH transcription factor 8)
- nfe2 (nuclear factor, erythroid 2)
- sgcd (sarcoglycan, delta (dystrophin-associated glycoprotein))

Identifier: GO:0048794
Synonyms: gas bladder development
Parent terms: is a animal organ development
Child terms with annotated genes: swim bladder morphogenesis (4); swim bladder maturation (5)
